Organism: Homo sapiens
Source: Rat Genome Database disease ontology annotations
Evidence codes: IAGP association of genotype and phenotype

Genes annotated directly (1):
- UGDH (UDP-glucose 6-dehydrogenase): IAGP from ClinVar; IAGP from OMIM; IAGP from ClinVar PMID:25741868; 1 more

Disease: developmental and epileptic encephalopathy 84
A developmental and epileptic encephalopathy characterized by onset in the first months or years of life of refractory seizures, severely impaired global development, impaired intellectual development, absent speech, and inability to walk that has material basis in homozygous or compound heterozygous mutation in the UGDH gene on chromosome 4p14.
Identifier: DOID:0112219
Synonyms: DEE84; early infantile epileptic encephalopathy 84; EIEE84; Jamuar syndrome; UGDH-RELATED CONDITION
Parent terms: is a early infantile epileptic encephalopathy; is a autosomal recessive disease; is a developmental and epileptic encephalopathy
